Phenotype: decreased protein localization to kinetochore during meiosis I
Species: Schizosaccharomyces pombe
Database: PomBase single-locus phenotype annotations
Description: A cell phenotype in which the localization of a protein to the kinetochore of a chromosome is decreased during the first meiotic nuclear division.
Identifier: FYPO:0004212
Synonyms: decreased protein localisation to kinetochore during meiosis I; decreased protein localization to kinetochore during first meiotic nuclear division; decreased protein localization to meiotic kinetochore during meiosis I; reduced protein localization to kinetochore during meiosis I
Parent terms: is a abnormal protein localization to kinetochore during meiosis

Genes whose perturbation gives this phenotype (11):
- spc7 (outer kinetochore KNL network protein, KNL-1 family member, blinkin, Spc7): spc7-12TA (amino_acid_mutation, Not assayed or wild type, microscopy) PMID:28497540
- hta1 (histone H2A alpha): hta1-S121A (amino_acid_mutation, Not assayed or wild type, cell growth assay) PMID:29769606; hta1-K119E (amino_acid_mutation, Not assayed or wild type, cell growth assay) PMID:29769606; hta1-K119D (amino_acid_mutation, Not assayed or wild type, cell growth assay) PMID:29769606
- cnp1 (centromere-specific histone H3 CENP-A): cnp1delta (deletion, microscopy) PMID:19758558
- nuf2 (protein Nuf2): nuf2-1 (unknown, Not assayed or wild type, microscopy) PMID:23770679
- plo1 (Polo kinase Plo1): plo1-TEVAA341 (fusion_or_chimera, Not assayed or wild type, microscopy) PMID:28497540; plo1-TEVAA341 (fusion_or_chimera, Not assayed or wild type, microscopy) PMID:25533956
- alp7 (kinetochore-associated protein Alp7): alp7-4A (amino_acid_mutation, Not assayed or wild type, Western blot assay) PMID:23770679
- swi6 (heterochromatin (HP1) family chromodomain protein Swi6): swi6delta (deletion, microscopy) PMID:18716626
- hta2 (histone H2A beta): hta2-K119E (amino_acid_mutation, Not assayed or wild type, cell growth assay) PMID:29769606; hta2-K119D (amino_acid_mutation, Not assayed or wild type, cell growth assay) PMID:29769606; hta2-S121A (amino_acid_mutation, Not assayed or wild type, cell growth assay) PMID:29769606
- moa1 (meikin): moa1delta (deletion, microscopy) PMID:28497540
- cnp3 (centromere protein): cnp3-Y607C (amino_acid_mutation, Not assayed or wild type, microscopy) PMID:19758558; cnp3-A552T (amino_acid_mutation, Not assayed or wild type, microscopy) PMID:19758558; cnp3delta (deletion, microscopy) PMID:19758558
- dis1 (TOG/XMAP215 microtubule plus end tracking polymerase Dis1): dis1delta (deletion, microscopy) PMID:23770679
